GM1 gangliosidosis type 2
Danio rerio, Alliance of Genome Resources disease annotations

A GM1 gangliosidosis that is characterized by slowly progressive generalized neurodegeneration and mild skeletal changes, with onset between 7 months and 3 years of age.

Identifier: DOID:0080501
Synonyms: generalized GM1 gangliosidosis, juvenile type; generalized GM1 gangliosidosis, late-infantile type; generalized GM1 gangliosidosis, type 2; generalized GM1 gangliosidosis, type II; GM1G2; GM1-gangliosidosis, type II
Parent terms: is a GM1 gangliosidosis
Evidence codes: IEA electronic annotation

Associated genes (1):
- glb1 (galactosidase, beta 1): implicated via orthology, IEA based on GLB1 (Hsa)
